microRNA set: NONHSAG053872
Species: Homo sapiens
Database: miEAA, NPInter mature

microRNAs (2):
- hsa-miR-138-2-3p
- hsa-miR-665
